Organism: Rattus norvegicus
Source: Gene Ontology annotations
Aspect: biological process
Evidence codes: ISO sequence orthology

Genes annotated directly (1):
- Bola3 (bolA family member 3): acts upstream of or within, ISO

GO term: response to lipoic acid
Any process that results in a change in state or activity of a cell or an organism (in terms of movement, secretion, enzyme production, gene expression, etc.) as a result of a lipoic acid stimulus.
Identifier: GO:1903442
Parent terms: is a response to fatty acid
